Organism: Homo sapiens
Source: Enrichr library Disease Signatures from GEO up 2014
Set type: genes differentially expressed in disease samples or models against controls
Resource: http://www.ncbi.nlm.nih.gov/geo/

Genes (300):
DUOX2, CCDC27, KREMEN2, GLT6D1, ACOT7, LEO1, ADPRHL1, MEFV, ZNF428, RAPSN, RIPK3, MPLKIP, ALDH3B1, TMEM121, TMEM69, GZMK, IRF9, PBX1, ANK1, MPEG1, TRAF3IP3, PPEF2, MYO5B, LOC285181, OR12D3,
FOXN3-AS1, ARRDC4, ASPG, MMP10, HLA-DMA, FGF2, HLA-DOA, C10orf71, MAP4K2, SCN4A, TSSK6, THRSP, ZNF747, PRMT9, MYH7B, GPC3, CEL, SBSN, ELFN1, SNCB, EPCIP, SNTG1, SAXO4, FSAF1, LOC643797,
LDOC1, GLRB, STBD1, CAMK2N2, ARHGEF6, OTOP3, RIDA, CSMD2, ITPR1-DT, MMGT1, CDO1, LOC646014, TAS2R13, TRIML1, STK38, ZNF263, RESP18, LEAP2, FKBP3, NHERF4, RCSD1, FBXO17, NEURL1B, THEM6, DUSP10,
CEP57, ZMYND12, XRCC4, CDADC1, NARF, HTR2B, P2RY1, DNAL1, TIFAB, LOC100129781, NPL, CASK, PTH1R, SYTL4, CDAN1, ABCF3, LOC100509780, MNMIP1, ADCY1, TRAPPC9, ZNF777, CTNNBIP1, L3MBTL1, HS3ST6, LYL1,
CMBL, WDR62, OGFOD2, POLN, FLYWCH1, LINC00427, PICALM, ASH2L, C16orf95, KLK6, STIP1, ING4, AMACR, CD44, OR1J2, PIGZ, CPNE2, CNPY4, CCL5, CERS3, VPS35, CYTIP, LOC100507073, KCNA3, EXPH5,
PTK2B, ALDH8A1, SLC39A5, HDLBP, SDC2, RAB38, CRYZL1, RTP3, RHOH, XRN2, SLCO1B3, NUDT6, A1CF, C3orf70, FARS2, SCARB2, GLOD5, KCNAB3, TNFRSF17, DHTKD1, TGFBRAP1, DPT, HTRA3, LARGE2, CYP2D6,
RXFP2, PRSS27, FBN2, NIPSNAP3A, MYL5, PP12719, FAM180A, LDHA, TSHR, GINS4, TMEM51, LGR6, POLH, GAS6, RGS12, ADH4, PIGU, PAK1, UBE2M, APOL3, OLFM1, SLC6A14, CRYBA2, LOC441455, HMG20B,
MIP, TMC4, M6PR, COPS3, MOGAT3, TM7SF2, ANP32B, LOC100507520, ZFC3H1, LOC389033, EGFLAM, GNA11, LOC100507210, SOD1, HLA-DPB1, TMEM131L, LINC01602, CRYGB, NR2F1, PRKAB2, PLA2G12A, HLA-DRA, LHFPL4, DBH, RBP5,
LOC100506476, CLCN4, GCSAM, SEMA4D, PGAP2, DPEP2, LGALS9B, C1QA, HOXB4, BHMT, LOC100133091, PIK3R6, CNOT4, CFHR5, IMPDH2, GGTA1P, CLDN15, PHOSPHO1, RPAP2, PLAAT4, BCDIN3D, MATN1-AS1, SOBP, UTP4, CARD9,
ATP6V1B1, GALE, TMEM176B, NBEAL2, SRD5A2, ECHS1, SLC25A47, PADI1, TCN2, NOC2L, CDHR5, CTAGE3P, UROC1, LOC100506142, MEX3D, DOCK1, PLAAT5, IGHA1, MORF4L2-AS1, HOXC5, MTO1, SLC4A10, PHF19, IGF1R, PLA2G2C,
TTTY9A, COL6A2, MAP1LC3A, LINC01816, YPEL5, CYP4V2, GBA3, PIK3CD, ZNF10, TXN, NSG1, CEACAM22P, SELPLG, NDEL1, TMEM129, C20orf203, TEX2, CEACAM21, SLC22A1, INTU, ATOH1, MYOM3, HOXA3, PVALB, LOC100506797,
TRIM21, GALNT10, PDLIM4, PKN1, CLEC4G, TPP1, MAGED2, TTC5, CSTF2, SMR3A, LMAN2, TENT2, VAV2, VTA1, ABCG4, GPRIN2, LOC100128751, HS3ST3A1, TPRX1, CEP68, ZNF641, IAPP, ZFYVE21, RABL3, SLC38A7

Set: NASH GSE24807
Study: GSE24807
